polysaccharide biosynthetic process
Saccharomyces cerevisiae S288C, Gene Ontology annotations

The chemical reactions and pathways resulting in the formation of a polysaccharide, a polymer of many (typically more than 10) monosaccharide residues linked glycosidically.

Identifier: GO:0000271
Synonyms: glycan biosynthesis; glycan biosynthetic process; polysaccharide anabolism; polysaccharide biosynthesis; polysaccharide formation; polysaccharide synthesis
Parent terms: is a polysaccharide metabolic process; is a macromolecule biosynthetic process; is a carbohydrate biosynthetic process
Child terms with annotated genes: glucan biosynthetic process (35); cell wall polysaccharide biosynthetic process (17)
Aspect: biological process
Evidence codes: IMP mutant phenotype; NAS non-traceable author statement; RCA reviewed computational analysis

Genes annotated directly (4):
- GTB1 (Gtb1p): involved in, IMP PMID:16373354; NAS PMID:16373354
- ROT2 (glucan 1,3-alpha-glucosidase ROT2): involved in, NAS PMID:16373354
- CDA2 (chitin deacetylase CDA2): involved in, RCA
- CDA1 (chitin deacetylase CDA1): involved in, RCA

Complexes and other annotated entities (1):
- Glucosidase II complex: involved in, NAS PMID:16373354

Further genes annotated to more specific terms (35):
- GAS5 (1,3-beta-glucanosyltransferase)
- PGM2 (phosphoglucomutase PGM2)
- GLC3 (1,4-alpha-glucan branching enzyme)
- FKS3 (putative 1,3-beta-D-glucan synthase)
- KRE6 (beta-glucan synthesis-associated protein KRE6)
- GLG2 (glycogenin glucosyltransferase GLG2)
- KRE9 (Kre9p)
- HKR1 (Hkr1p)
- TRS65 (Trs65p)
- SKN1 (beta-glucan synthesis-associated protein SKN1)
- PGM1 (phosphoglucomutase PGM1)
- GAS2 (1,3-beta-glucanosyltransferase)
- MNN2 (alpha-1,2-mannosyltransferase MNN2)
- YHL012W (UTP--glucose-1-phosphate uridylyltransferase)
- RHO1 (Rho family GTPase RHO1)
- CWH41 (mannosyl-oligosaccharide glucosidase)
- GLC8 (PP1-complex regulatory subunit GLC8)
- GDB1 (bifunctional 4-alpha-glucanotransferase/amylo-alpha-1,6-glucosidase)
- GSY1 (glycogen (starch) synthase GSY1)
- GAS1 (1,3-beta-glucanosyltransferase GAS1)
- GAS4 (1,3-beta-glucanosyltransferase)
- GAS3 (putative 1,3-beta-glucanosyltransferase)
- GSY2 (glycogen (starch) synthase GSY2)
- SMI1 (Smi1p)
- FKS1 (1,3-beta-D-glucan synthase)
- MNN5 (alpha-1,2-mannosyltransferase MNN5)
- BIG1 (Big1p)
- KEG1 (Keg1p)
- KAR2 (Hsp70 family ATPase KAR2)
- PBR1 (putative oxidoreductase)
- KNH1 (Knh1p)
- KRE5 (Kre5p)
- GLG1 (glycogenin glucosyltransferase GLG1)
- UGP1 (UTP glucose-1-phosphate uridylyltransferase)
- GSC2 (1,3-beta-glucan synthase GSC2)
